cardiospondylocarpofacial syndrome
Homo sapiens, GenCC gene-disease validity submissions

Identifier: MONDO:0008005

Genes (1):
- MAP3K7 (mitogen-activated protein kinase kinase kinase 7): strong (autosomal dominant, Ambry Genetics); strong (autosomal dominant, Labcorp Genetics (formerly Invitae)) PMID:20213696 PMID:24144697; supportive (autosomal dominant, Orphanet) PMID:27426734; strong (autosomal dominant, PanelApp Australia) PMID:27426734
